microRNA set: negative regulation of neuron death (GO:1901215)
Species: Mus musculus
Database: miEAA, GO Annotations mature

microRNAs (1):
mmu-miR-155-5p
